GO term: regulation of hair cycle
Species: Canis lupus familiaris
Database: Gene Ontology annotations
Description: Any process that modulates the frequency, rate or extent of the cyclical phases of growth (anagen), regression (catagen), quiescence (telogen), and shedding (exogen) in the life of a hair.
Identifier: GO:0042634
Parent terms: is a regulation of multicellular organismal process
Regulates: regulates hair cycle
Child terms with annotated genes: positive regulation of hair cycle (1); negative regulation of hair cycle (1); regulation of hair follicle development (8)
Aspect: biological process
Evidence codes: IEA electronic annotation

Genes annotated directly: involved in, IEA (5):
BMAL1 CLOCK EPS8L3 NIPBL PER1

Further genes annotated to more specific terms (10):
- FERMT1 (FERM domain containing kindlin 1)
- FOXN1 (forkhead box N1)
- HPSE (heparanase)
- NUMA1 (nuclear mitotic apparatus protein 1)
- PKP3 (plakophilin 3)
- TERT (telomerase reverse transcriptase)
- TGFB2 (transforming growth factor beta 2)
- TNF (tumor necrosis factor)
- TRPV3 (transient receptor potential cation channel subfamily V member 3)
- WNT5A (Wnt family member 5A)
